# ITP

Organism: Homo sapiens
Source: Harmonizome dataset MW Enzyme Metabolite Associations
Set type: metabolite
Association: protein-metabolite associations from low-throughput or high-throughput metabolomics studies
Measurement: association by data aggregation

Genes (15):
- NME6 (NME/NM23 nucleoside diphosphate kinase 6)
- SUCLG2 (succinate-CoA ligase GDP-forming subunit beta)
- PCK1 (phosphoenolpyruvate carboxykinase 1)
- ITPA (inosine triphosphatase)
- ENTPD8 (ectonucleoside triphosphate diphosphohydrolase 8)
- NME1-NME2 (NME1-NME2 readthrough)
- NME1 (NME/NM23 nucleoside diphosphate kinase 1)
- PFKM (phosphofructokinase, muscle)
- SUCLG1 (succinate-CoA ligase GDP/ADP-forming subunit alpha)
- SUCLA2 (succinate-CoA ligase ADP-forming subunit beta)
- NME2 (NME/NM23 nucleoside diphosphate kinase 2)
- PCK2 (phosphoenolpyruvate carboxykinase 2, mitochondrial)
- NME4 (NME/NM23 nucleoside diphosphate kinase 4)
- PFKP (phosphofructokinase, platelet)
- PFKL (phosphofructokinase, liver type)

Link: https://www.kegg.jp/entry/C00081
